Organism: Homo sapiens
Source: ChEA3 tissue library, circulatory
Content: genes co-expressed with the factor in samples of this tissue

Co-expressed genes (300):
CLEC4GP1, FOXO6, GNB3, HSPA12B, FAM3D, FAM167B, CHAD, FAM171A2, RP11-302M6.4, CTD-2135J3.4, TSPEAR, MMP25, F8A2, SAXO4, AC129492.1, HOXB8, CMTM1, RP11-290H9.2, TBC1D3D, RP11-599B13.6, ACSF2, GPAA1P1, TACSTD2, PHOSPHO1, NYAP1,
RGS11, DUSP8P5, CLDN15, DLG4, PLXNB3, AC018755.16, APLN, SPACDR, RP11-34P13.16, MINK1, ENGASE, HES7, HSD17B1P1, RNF208, ABCG4, CERS1, DUX4L50, OSBPL7, CEL, GPR162, KRT19, FOXA1, OPRL1, GNRHR2P1, CCDC159,
ZDHHC1, LCN6, MICALL2, CBARP, CCDC188, CTXN1, EXD3, TBC1D3, C17orf67, TRPV4, C19orf81, SLC16A13, SGSM2, MGAT5B, PCSK4, TEPSIN, RHPN1, HBQ1, CDK2AP2P2, ALOX12, HSD11B1L, CDH24, OR10AC1, SGSH, HPCAL1,
TRIM74, RP11-100G15.7, ZNF219, TSPAN11, LOC440461, IGSF23, TRIM46, RP11-54F2.1, SLC4A11, HOXB6, ZNF775, ZNF524, RP11-887P2.3, SCNN1D, RP11-34P13.15, ANO8, SLC26A11, MST1, PLEKHG5, MYPOP, RP11-565P22.6, DTX2P1, STX16-NPEPL1, PCDHGC4, SLC9A5,
TMEM94, SUMO2P17, PVRIG2P, ZNF444, ACBD4, RP11-460N20.3, SAMD14, LMTK3, IMPDH1P10, RP11-178C3.8, NLGN2, BBC3, FIGNL2, SULF2, TMEM240, TMX2-CTNND1, ZNF575, BORCS6, TH, SHC2, ABCA7, ADAMTS7, GGT1, SLC33A2, AC004837.3,
TULP2, KIF28P, RP11-235E17.2, PWWP2B, B3GNT8, HSD17B1, ZBTB45, TSPY5P, TMEM79, SAMD10, COL27A1, GGA3, HEXD, ZDHHC8, MADCAM1, FAAP100, KANK3, ZNF771, FBXL9P, C11orf91, HCFC1R1, LTB4R2, COL4A6, GGT8P, ATP6V0A4,
CASKIN2, PLEKHG4, PGS1, ZGLP1, GRIN3B, EFNA4, TNFRSF6B, IQSEC3P1, INCA1, PLCD3, CTA-963H5.5, AC027612.4, PLXND1, CCDC154, DNAJC4, RP13-128O4.3, IDUA, ZNF513, ANKRD13B, CCDC183, RP11-540D14.8, URAHP, SDCBP2, SYCE1L, ABI3,
DUX4L9, AC003682.17, ZNF710, HOXB5, DNASE1L2, TNFRSF25, PPP1R37, LRRC20, TMCC2, MIR1199, KRTAP5-2, TRBV30, CPSF1, SLC16A11, ADAMTS13, SH2B1, ZNF358, KLHDC9, RP11-274B21.3, WDR24, HSD17B14, PLPPR3, VPS9D1, RPL36P4, EPOR,
EVI5L, TRBJ2-7, MAP2K7, ZFHX2, DNAAF19, AK1, CARD9, GRN, TPBGL, TOR4A, SGSM3, TNK2, NPDC1, JUP, KAT2A, NEURL2, KRTAP5-1, MED25, PRR29, HCG4P3, TMEM184B, SAP25, SHANK3, NACAD, GDF1,
SLC25A42, ZMIZ2, JMJD7, ASPDH, NHSL3, BRICD5, CCDC120, HOXB4, GPR173, GAA, LRFN3, LMTK1, DYRK1B, LRRC75B, NME3, HSD17B8, GOLGA8O, EEF1DP4, TRMT2A, TUBG2, SEMA4G, NCKAP5L, ACAP3, P3H3, VILL,
POLL, FHOD1, CCDC106, RP11-989E6.13, TMUB2, GJD3, RP11-203M5.6, HDAC10, OXLD1, PIGZ, TMEM150A, SPATA25, CRACD, MAPK8IP3, TSNAXIP1, FBXW9, HID1, RFX1, GPAA1P2, SPTBN5, AC132008.1, DOK3, SPPL2B, HOXB3, PHC1P1,
VWCE, CAMTA2, GAMT, SEMA3F, SCN1B, APBA3, MPZ, SLC45A1, RFNG, TMEM25, PLD3, VPS37D, RP11-229P13.27, GRID2IP, RAI1, HOXA6, SCX, ANKRD23, SIGIRR, UNC13D, GSTT2, RP13-104F24.3, RP4-800G7.2, EME2, RP11-262H14.5

Transcription factor: TCF15 (transcription factor 15)
